Organism: Homo sapiens
Source: miEAA, miRTarBase mature

microRNAs (1):
- hsa-miR-7-5p

microRNA set: UNC119
